UCHL5 K562 (part 2 of 2)
Homo sapiens, ENCODE eCLIP, as collected in the RBP Gene Set Collection v1.0

Content: genes whose RNA carries reproducible eCLIP peaks of the protein in the named cell line

Bound RNAs, continued:
MTHFR, MTIF2, MTIF3, MTMR14, MTMR3, MTMR4, MTOR, MTR, MTREX, MTRF1, MTRFR, MTRR, MTSS2, MUC19, MUC20-OT1, MUS81, MVK, MXD1, MXD3, MYB, MYBBP1A, MYBL2, MYC, MYCBP, MYCBP2,
MYH10, MYH9, MYL12A, MYO18A, MYO18B, MYO19, MYO1C, MYO6, MYO9B, MYRF, MYSM1, N4BP2, N4BP2L2, NAA10, NAA15, NAA25, NAA35, NAA40, NABP1, NACA, NADK, NADSYN1, NAIF1, NALF1, NAMPT,
NAP1L1, NAP1L1P1, NAP1L4, NAP1L4P1, NAPA, NARF, NARF-IT1, NARS1, NASP, NASPP1, NAT10, NAT9, NBEAL2, NBL1, NBN, NBPF11, NBPF12, NBR1, NCAM2, NCAPD2, NCAPD3, NCAPG2, NCAPH, NCAPH2, NCBP1,
NCBP2, NCBP3, NCK1, NCK2, NCKAP1, NCKAP1L, NCKIPSD, NCLN, NCOA1, NCOA3, NCOA6, NCOR1, NCOR2, NDC1, NDC80, NDE1, NDUFA1, NDUFA10, NDUFA12, NDUFA13, NDUFA6, NDUFA7, NDUFA8, NDUFAF2, NDUFB3,
NDUFB4, NDUFB6, NDUFB8, NDUFB9, NDUFC2, NDUFC2-KCTD14, NDUFS1, NDUFS2, NDUFS4, NDUFV1, NDUFV3, NEAT1, NECAB3, NECAP1, NECAP2, NECTIN2, NEDD4, NEDD4L, NEDD8, NEDD8-MDP1, NEFH, NEK1, NELFB, NELFCD, NELFE,
NEMF, NET1, NEURL4, NF1, NF2, NFAT5, NFATC2, NFATC2IP, NFATC3, NFE2, NFE2L1, NFE2L2, NFIA, NFIC, NFRKB, NFX1, NFXL1, NFYB, NGDN, NGLY1, NGRN, NHLRC2, NIBAN1, NIFK, NIPBL,
NISCH, NKAP, NKAPD1, NKRF, NKTR, NLN, NLRP1, NME3, NMT1, NMT2, NMU, NOAZFP, NOB1, NOC2L, NOC3L, NOL10, NOL11, NOL12, NOL3, NOL4L, NOL6, NOL7, NOL8, NOL9, NOLC1,
NOM1, NONO, NOP14, NOP2, NOP53, NOP56, NOP58, NOSIP, NOXA1, NPAT, NPC1, NPHP3, NPHP3-ACAD11, NPIPB14P, NPIPB4, NPIPP1, NPLOC4, NPM1, NPM1P27, NPM1P39, NPRL2, NQO2, NR2C1, NR2C2, NR3C1,
NRBP1, NRBP2, NRDC, NRDE2, NSA2, NSD1, NSD2, NSD3, NSFL1C, NSMAF, NSMCE4A, NSMF, NSRP1, NSUN2, NSUN4, NSUN5P2, NSUN6, NT5DC2, NTRK1, NUB1, NUCB1, NUCB2, NUCKS1, NUCLEOLIN, NUDC,
NUDCD1, NUDCD3, NUDT1, NUDT12, NUDT21, NUDT3, NUDT4, NUF2, NUFIP2, NUMA1, NUMB, NUP107, NUP133, NUP153, NUP160, NUP205, NUP214, NUP42, NUP62CL, NUP85, NUP88, NUP98, NUS1, NUSAP1, NUTM2A-AS1,
NVL, NXF1, OAZ1, OBSCN, OCRL, ODC1, ODF2, OFD1, OGA, OGDH, OGFOD1, OGFOD2, OGFR, OGT, OIP5-AS1, OPA1, OPLAH, OPTN, OR2B6, OR51B5, ORC1, ORC6, OS9, OSBP, OSBPL2,
OSBPL7, OSBPL8, OSBPL9, OTUB1, OTUD3, OTUD4, OTUD5, OTUD6B, OTUD7B, OTULIN, OVOL2, OXCT1, P2RY11, P3H1, P4HB, PA2G4, PABPC1L, PABPC4, PABPN1, PACS1, PACSIN2, PAF1, PAFAH1B1, PAGE5, PAGR1,
PAIP2, PAK1IP1, PALS2, PAN2, PANK2, PANK4, PAPOLA, PARAIL, PARD3, PARD6B, PARG, PARGP1, PARN, PARP1, PARP2, PARP4, PARP6, PATL1, PAXBP1, PAXIP1, PAXX, PBDC1, PBRM1, PBX2, PBXIP1,
PCBP1, PCBP2, PCED1A, PCF11, PCGF3-AS1, PCGF6, PCID2, PCM1, PCMTD1, PCMTD2, PCNP, PCNT, PCOLCE, PCSK6, PCSK7, PCTP, PCYT1A, PCYT2, PDAP1, PDCD10, PDCD11, PDCD6, PDCD6-AHRR, PDCD6IP, PDCL,
PDCL3, PDE4A, PDE4DIP, PDE4DIPP2, PDE8A, PDHA1, PDHB, PDHX, PDIA3, PDIA4, PDIA5, PDIA6, PDIK1L, PDLIM5, PDLIM7, PDPR2P, PDRG1, PDS5A, PDS5B, PDXDC1, PDXDC2P, PDXDC2P-NPIPB14P, PDXK, PDZD8, PEAK1,
PELP1, PES1, PES1P1, PEX14, PEX19, PFDN2, PFDN4, PFDN6, PFKFB2, PFKFB3, PFKFB4, PFKL, PFKP, PGBD1, PGBD2, PGGHG, PGK1, PGM3, PGP, PGRMC1, PGRMC2, PHACTR2, PHACTR4, PHAX, PHB2,
PHC3, PHF1, PHF10, PHF12, PHF13, PHF14, PHF19, PHF2, PHF20, PHF20L1, PHF21A, PHF23, PHF3, PHF6, PHF8, PHIP, PHKA2, PHKB, PHLDB1, PHPT1, PHRF1, PHTF1, PHTF2, PI4KA, PI4KAP2,
PIBF1, PIDD1, PIEZO1, PIGT, PIH1D1, PIK3C2A, PIK3C3, PIK3CB, PIKFYVE, PILRB, PIN1, PIN4, PIP4K2A, PIP5K1C, PITPNA, PITPNB, PITPNM2, PJA2, PKD1P6, PKD1P6-NPIPP1, PKM, PKN2, PKN3, PKP4, PLA2G12A,
PLCB2, PLCB3, PLCD1, PLCG1, PLCL1, PLCXD1, PLD5P1, PLEC, PLEKHA5, PLEKHB2, PLEKHJ1, PLEKHM1P1, PLEKHM2, PLK1, PLK4, PLOD1, PLOD3, PLXNA1, PLXNA3, PLXNB2, PML, PMM2, PMPCA, PMS1, PMS2P1,
PMS2P3, PMS2P5, PNCK, PNISR, PNKP, PNN, PNO1, PNP, PNPLA2, PNPT1, PODXL2, POFUT2, POGK, POLA1, POLD1, POLD3, POLE, POLE3, POLG, POLK, POLR1A, POLR1C, POLR1E, POLR1F, POLR1G,
POLR1HASP, POLR2A, POLR2C, POLR2F, POLR2H, POLR2J, POLR2J4, POLR3A, POLR3D, POLR3E, POLR3G, POLR3GL, POLR3K, POLRMT, POM121, POM121C, POMGNT1, POR, POTEE, POU2F1, PPAN, PPAN-P2RY11, PPARGC1B, PPAT, PPFIA1,
PPFIA4, PPIE, PPIF, PPIG, PPIL2, PPIL4, PPIP5K2, PPM1F, PPM1G, PPME1, PPP1CA, PPP1R10, PPP1R12A, PPP1R12B, PPP1R12C, PPP1R14B, PPP1R14BP3, PPP1R14C, PPP1R15A, PPP1R21, PPP1R26, PPP1R37, PPP1R7, PPP1R8, PPP1R9B,
PPP2CA, PPP2R1B, PPP2R2D, PPP2R5C, PPP2R5D, PPP4C, PPP4R1, PPP4R2, PPP4R3A, PPP4R3B, PPP4R3B-DT, PPP5C, PPP6R1, PPP6R2, PPP6R3, PPT2, PPT2-EGFL8, PPWD1, PRAME, PRC1, PRDM10, PRDM2, PRELID2, PREPL, PRH1,
PRIM1, PRKAB2, PRKAR2A, PRKAR2B, PRKCA, PRKCB, PRKCSH, PRKDC, PRKRIP1, PRKXP1, PRMT1, PRMT5, PRP4K, PRPF18, PRPF3, PRPF31, PRPF38A, PRPF38B, PRPF39, PRPF4, PRPF40A, PRPF6, PRPF8, PRPS2, PRR13,
PRR14, PRR14L, PRR4, PRRC1, PRRC2A, PRRC2B, PRRC2C, PRSS21, PSIP1, PSMA1, PSMA3, PSMA3-AS1, PSMA4, PSMA5, PSMC1, PSMC2, PSMC3, PSMC3IP, PSMC4, PSMC5, PSMC6, PSMD1, PSMD12, PSMD14, PSMD2,
PSMD3, PSMD4, PSMD5, PSMD6, PSMD7, PSME1, PSME2, PSME3, PSME3IP1, PSME4, PSPC1, PSTPIP2, PTAR1, PTBP1, PTCD1, PTCD3, PTDSS2, PTGES2, PTGES3, PTGES3L-AARSD1, PTK2, PTK2B, PTMA, PTMS, PTOV1,
PTPA, PTPN1, PTPN11, PTPN12, PTPN2, PTPN23, PTPN7, PTPRA, PTPRC, PTPRS, PTPRVP, PTRH2, PTTG1IP, PUF60, PUM1, PUM2, PUM3, PURA, PURB, PUS7, PVT1, PWP1, PWWP2A, PWWP3A, PYDC2-AS1,
QARS1, QKI, QRICH1, QSER1, QSOX2, R3HDM2, R3HDM4, RAB10, RAB11FIP1, RAB11FIP3, RAB12, RAB24, RAB2B, RAB35, RAB3GAP1, RAB3GAP2, RAB40C, RAB4A, RAB5A, RABEP1, RABGAP1, RABGAP1L, RABGEF1, RABL6, RAC3,
RACGAP1, RAD1, RAD17, RAD18, RAD21, RAD50, RAD51AP1, RAD51B, RAD54L, RAD54L2, RAI14, RALB, RALBP1, RALGAPA1P1, RALGDS, RANBP1, RANBP2, RANGAP1, RAP1A, RAP2C, RAPGEF2, RAPGEF6, RASA3, RASGEF1A, RBAK,
RBAK-RBAKDN, RBBP4, RBBP5, RBBP6, RBBP7, RBBP8, RBFA, RBL1, RBM10, RBM12B, RBM14, RBM14-RBM4, RBM15, RBM17, RBM19, RBM20, RBM22, RBM23, RBM25, RBM26, RBM27, RBM28, RBM33, RBM34, RBM39,
RBM4, RBM41, RBM42, RBM48, RBM5, RBM6, RBM8A, RBMX, RBMX2, RBSN, RC3H1, RCCD1, RCHY1, RCL1, RCOR1, RCOR3, RCSD1, RDH13, RDX, RECQL4, REEP3, REEP4, RELA, RENBP, REPIN1,
RER1, RERE, RESF1, REST, REV1, REV3L, REXO1, REXO2, RFC1, RFC2, RFC3, RFC4, RFC5, RFNG, RFX3-DT, RFX7, RGL2, RHAG, RHBDF1, RHBDL1, RHOBTB1, RHOF, RHOT2, RHOXF2, RIC8A,
RIF1, RILP, RILPL1, RILPL2, RIMKLB, RIOK1, RIOK3, RIPOR3, RLIM, RMDN3, RN7SKP255, RN7SKP71, RNASEH1, RNASEH2C, RNASET2, RNF103-CHMP3, RNF113A, RNF123, RNF139-DT, RNF14, RNF145, RNF157, RNF168, RNF169, RNF19A,
RNF20, RNF207, RNF213, RNF214, RNF215, RNF216, RNF220, RNF34, RNF38, RNF40, RNF44, RNF6, RNF7, RNF8, RNGTT, RNH1, RNMT, RNPC3, ROCK1, ROCK2, ROR2, RPA3, RPAIN, RPAP3, RPF1,
RPF2, RPL13A, RPL13AP25, RPL13P12, RPL14, RPL15, RPL17, RPL17-C18orf32, RPL18AP9, RPL19, RPL21P118, RPL22, RPL3, RPL31, RPL32, RPL32P32, RPL35, RPL36A-HNRNPH2, RPL38, RPL4, RPL4P4, RPL5, RPL6, RPRD1A, RPS10-NUDT3,
RPS14, RPS17, RPS19, RPS24, RPS25, RPS27, RPS27A, RPS27AP12, RPS6, RPS6KA1, RPS6KA3, RPS6KB2, RPS6KC1, RPS8, RRBP1, RREB1, RRM1, RRM2, RRP1, RRP12, RRP15, RRP1B, RRP7BP, RRP8, RSBN1,
RSBN1L, RSF1, RSKR, RSL1D1, RSRC1, RSRC2, RSRP1, RTCB, RTEL1, RTEL1-TNFRSF6B, RTF1, RTF2, RTL8C, RTN3, RTN4, RTRAF, RUBCN, RUFY1, RUFY2, RUFY3, RUSC1, RUSF1, RUVBL1, RUVBL2, RWDD1,
RXRB, RYBP, RYR1, S100A13, S100PBP, SACK1D, SACM1L, SAE1, SAFB, SAFB2, SAGE1, SAMD1, SAMD4B, SAMSN1, SAMTOR, SAP18, SAP25, SAP30, SAP30BP, SAPCD1, SAR1B, SARNP, SARS1, SARS2, SART1,
SART3, SASS6, SAT1, SATB2, SBF1, SBNO1, SBNO2, SCAF1, SCAF11, SCAF4, SCAF8, SCAI, SCAMP3, SCAND3, SCAPER, SCARB1, SCART1, SCFD2, SCLT1, SCMH1, SCNM1, SCO1, SCRIB, SCRN3, SCYL1,
SDAD1, SDCCAG8, SDE2, SDF4, SDHA, SDHAP1, SDHAP2, SDHAP4, SEC14L1, SEC16A, SEC22B, SEC23IP, SEC24B, SEC24D, SEC31A, SEC31B, SEC62, SEC63, SECISBP2, SECISBP2L, SEL1L3, SELENOS, SEM1, SEMA4C, SENP2,
SENP3-EIF4A1, SENP5, SENP6, SENP7, SEPHS2, SEPTIN11, SEPTIN14P12, SEPTIN2, SEPTIN5, SEPTIN6, SEPTIN7, SEPTIN8, SEPTIN9, SERBP1, SERF2, SERPINB9, SERPINH1, SET, SETD1A, SETD1B, SETD2, SETD5, SETDB1, SETX, SF1,
SF3A1, SF3A2, SF3A3, SF3B1, SF3B2, SF3B3, SF3B6, SFI1, SFMBT2, SFPQ, SFSWAP, SFXN1, SGMS1, SGO1, SGSM2, SGSM3, SGTA, SH2B1, SH3BGRL, SH3BP5, SH3GL1, SHARPIN, SHCBP1, SHFL, SHPRH,
SHTN1, SIKE1, SIL1, SIN3A, SIN3B, SINHCAF, SIPA1, SIRAL2, SIRT1, SKA3, SKI, SKIC2, SKIC3, SKIC8, SKP1, SLBP, SLC11A2, SLC12A4, SLC16A1-AS1, SLC20A1, SLC25A1, SLC25A16, SLC25A25, SLC25A37, SLC25A44,
SLC26A6, SLC29A2, SLC2A1, SLC2A13, SLC37A3, SLC37A4, SLC38A1, SLC38A10, SLC38A5, SLC39A10, SLC39A3, SLC39A7, SLC3A2, SLC43A3, SLC4A1AP, SLC4A2, SLC4A7, SLC5A6, SLC6A6, SLC6A8, SLC7A11, SLC7A5P2, SLC7A6OS, SLC8B1, SLC9D1,
SLF1, SLF2, SLK, SLMAP, SLTM, SLU7, SMAD2, SMAD4, SMAP1, SMAP2, SMARCA2, SMARCA4, SMARCA5, SMARCAD1, SMARCC1, SMARCC2, SMARCD1, SMARCD2, SMARCE1, SMC1A, SMC2, SMC3, SMC4, SMC5, SMC6,
SMCHD1, SMG1, SMG5, SMG6, SMG9, SMIM10L1, SMIM15, SMNDC1, SMPD4BP, SMS, SMTN, SMU1, SMURF2, SMYD3, SNAI1, SNAP29, SNAP47, SNAPC1, SNAPC4, SND1, SNHG15, SNHG29, SNHG32, SNHG5, SNIP1,
SNRNP200, SNRNP25, SNRNP27, SNRNP35, SNRNP40, SNRNP48, SNRNP70, SNRPA, SNRPA1, SNRPD1, SNRPD2, SNUPN, SNW1, SNX1, SNX13, SNX14, SNX29, SNX4, SNX5, SNX6, SNX9, SOD1, SON, SORT1, SOS1,
SP100, SP140L, SP3, SPACA6, SPAG5, SPAG7, SPAG9, SPART, SPATS2, SPATS2L, SPC25, SPDL1, SPECC1, SPECC1L, SPECC1L-ADORA2A, SPEN, SPG11, SPG7, SPICE1, SPICE1-CFAP44, SPIDR, SPIN2B, SPOUT1, SPPL2B, SPRED2,
SPRYD7, SPSB3, SPTA1, SPTB, SPTBN1, SPTBN2, SPTLC1, SPTLC2, SPTY2D1, SQSTM1, SRBD1, SRCAP, SREBF1, SREK1, SREK1IP1, SRF, SRFBP1, SRGAP2, SRGAP2C, SRP14, SRP68, SRP72, SRPK1, SRPK2, SRRM1,
SRRM2, SRRT, SRSF1, SRSF10, SRSF11, SRSF2, SRSF3, SRSF4, SRSF5, SRSF6, SRSF7, SRSF9, SS18, SS18L1, SSB, SSR1, SSRP1, SSU72, SSX1, SSX2IP, SSX3, ST13, ST3GAL3, ST6GALNAC1, ST7,
STAG1, STAG2, STAG3L2, STAG3L5P-PVRIG2P-PILRB, STAM, STAMBP, STARD10, STARD3, STAT2, STAT3, STAT5A, STAT5B, STAT6, STAU1, STAU2, STEAP1B, STEEP1, STIL, STING1, STIP1, STK11, STK17A, STK25, STK26, STK3,
STK4, STMN1, STMN3, STRAP, STRBP, STRIP1, STRIP2, STRN, STRN3, STRN4, STT3B, STUB1, STX10, STX12, STX16, STX16-NPEPL1, STX17, STX18, STX2, STX3, STX4, STX6, STXBP1, STXBP2, STXBP5,
SUCLG2, SUDS3, SUGP2, SUGT1, SUGT1P4-STRA6LP-CCDC180, SUMO2, SUN1, SUN2, SUPT16H, SUPT20H, SUPT5H, SUPT6H, SUPT7L, SUPV3L1, SURF6, SUV39H2, SUZ12, SUZ12P1, SWAP70, SYAP1, SYCP2L, SYF2, SYMPK, SYNCRIP, SYNGAP1,
SYNJ2, SYNRG, SZRD1, SZT2, TAB2, TAB3, TACC3, TACO1, TADA3, TAF1, TAF13, TAF15, TAF1C, TAF1D, TAF2, TAF3, TAF4, TAF7, TALDO1, TAMM41, TANGO2, TANK, TAOK1, TAOK2, TAOK3,
TARBP1, TARDBP, TARS1, TARS3, TAS2R14, TASOR, TASOR2, TATDN2, TAX1BP1, TBC1D14, TBC1D15, TBC1D17, TBC1D22B, TBC1D23, TBC1D31, TBC1D5, TBC1D9B, TBCA, TBCC, TBCD, TBCE, TBL1X, TBL1XR1, TBP, TBX1,
TCEA1, TCEA1P2, TCEAL9, TCERG1, TCF12, TCF20, TCF25, TCF3, TCFL5, TCHP, TCIRG1, TCOF1, TCP1, TDG, TDP2, TDRKH, TEC, TELO2, TENM1, TENT4A, TERF2, TERF2IP, TES, TET1, TEX10,
TEX2, TEX22, TFAM, TFB1M, TFDP1, TFDP2, TFIP11, TFPI, TFR2, TGFBR1, TGOLN2, TGS1, THAP9, THAP9-AS1, THOC1, THOC2, THOC5, THOP1, THRAP3, THSD4-AS1, THUMPD1, THUMPD3, THYN1, TIA1, TIAL1,
TIAM2, TICRR, TIMCC, TIMELESS, TIMM10B, TIMM23B, TIMM23B-AGAP6, TIMM44, TIMMDC1, TIPIN, TJP1, TJP2, TLE3, TLK1, TLK2, TLN1, TM9SF4, TMA16, TMBIM6, TMC6, TMC8, TMCO1, TMED4, TMED9, TMEM131,
TMEM131L, TMEM135, TMEM138, TMEM161B-DT, TMEM164, TMEM18, TMEM181, TMEM214, TMEM222, TMEM259, TMEM273, TMEM38B, TMEM44, TMEM50B, TMEM63A, TMEM63B, TMEM87A, TMEM94, TMF1, TMOD1, TMOD3, TMPO, TMSB4X, TMUB1, TMX1,
TMX3, TMX4, TNFAIP2, TNFRSF10A, TNFRSF10B, TNIK, TNIP1, TNK2, TNKS, TNNI3, TNNT1, TNPO1, TNPO2, TNPO3, TNRC18, TNRC6A, TNRC6B, TOM1L1, TOMM22, TOMM5, TONSL, TOP1, TOP1MT, TOP2A, TOP2B,
TOP3B, TOPBP1, TOR1AIP1, TOR1AIP2, TOR4A, TP53, TP53BP1, TP53BP2, TPCN1, TPD52L2, TPI1, TPM1, TPM2, TPM3, TPM4, TPP2, TPR, TPTEP2-CSNK1E, TPX2, TRA2A, TRA2B, TRABD, TRAF7, TRAK1, TRAK2,
TRANK1, TRAP1, TRAPPC10, TRAPPC12, TRAPPC3, TRAPPC8, TRIM24, TRIM25, TRIM27, TRIM33, TRIM37, TRIM38, TRIM4, TRIM41, TRIM44, TRIM52, TRIM52-AS1, TRIM56, TRIM58, TRIM59, TRIM59-IFT80, TRIM8, TRIP10, TRIP11, TRIP12,
TRIR, TRIT1, TRMT1, TRMT11, TRMT13, TRMT1L, TRMT2A, TRMU, TRNAU1AP, TRPC4AP, TRPM7, TRPS1, TRRAP, TSC1, TSC2, TSC22D4, TSFM, TSLIG2, TSLIG3A, TSLIG3C, TSPYL1, TSPYL2, TSPYL6, TSR1, TSR2,
TSTD3P, TTC1, TTC14, TTC17, TTC21B, TTC3, TTC31, TTC4, TTC5, TTF2, TTI1, TTLL12, TTLL3, TTLL4, TTLL5, TTN-AS1, TUBA4A, TUBB4B, TUBGCP2, TUBGCP5, TUBGCP6, TUFMP1, TUT4, TUT7, TVP23C,
TVP23C-CDRT4, TXLNA, TXLNG, TXNDC16, TXNDC9, TXNL1, TXNL4A, TXNRD1, TXNRD2, TYK2, TYMS, TYRO3P, TYW1, U2AF2, U2SURP, UAP1, UBA2, UBA3, UBA5, UBA6, UBAC1, UBALD2, UBAP2, UBAP2L, UBBP4,
UBC, UBE2B, UBE2G2, UBE2H, UBE2I, UBE2L3, UBE2M, UBE2N, UBE2O, UBE2Q1, UBE2Q2P1, UBE2Q2P2, UBE2R2, UBE2V2, UBE3A, UBE3C, UBE4B, UBL7-DT, UBN1, UBN2, UBP1, UBQLN4, UBR2, UBR3, UBR4,
UBR5, UBTF, UBXN1, UBXN4, UBXN6, UBXN7, UBXN8, UCHL5, UCKL1, UFD1, UFL1, UGGT1, UHMK1, UIMC1, ULK1, UNC13D, UNC45A, UNKL, UPF1, UPF2, UPF3A, UPF3B, UQCC1, UQCRB, UQCRC1,
UQCRC2, URB1, URI1, UROD, USF1, USF2, USO1, USP1, USP10, USP12, USP14, USP15, USP16, USP19, USP20, USP22, USP24, USP25, USP32, USP33, USP34, USP36, USP37, USP39, USP4,
USP42, USP45, USP47, USP48, USP5, USP7, USP8, USP9X, UTP11, UTP14A, UTP14C, UTP18, UTP20, UTP25, UTP3, UTP6, UVRAG, UVSSA, UXT, VAMP8, VAPB, VARS1, VARS2, VASP, VAV1,
VCL, VCPIP1, VEGFA, VEZT, VHL, VIRMA, VPS13A, VPS13B, VPS13C, VPS13D, VPS26A, VPS28, VPS33B, VPS35, VPS36, VPS39, VPS41, VPS45, VPS4A, VPS52, VPS53, VPS72, VPS8, VRK1, VRK2,
VTA1, VTI1B, VWDE, WAPL, WARS1, WARS2-AS1, WASF2, WASH8P, WASHC2C, WASL, WBP11, WBP4, WDHD1, WDR1, WDR12, WDR26, WDR27, WDR3, WDR33, WDR36, WDR4, WDR43, WDR44, WDR46, WDR48,
WDR55, WDR59, WDR62, WDR70, WDR74, WDR75, WDR76, WDSUB1, WEE1, WHAMM, WHRN, WIPF2, WIZ, WRN, WSB1, WWC2, XAB2, XACT, XIST, XPA, XPC, XPO1, XPO4, XPO5, XPR1,
XRCC1, XRCC2, XRCC5, XRCC6, XRN1, XRN2, XRRA1, XYLB, YARS1, YBX1, YBX3, YEATS2, YIF1B, YIPF4, YJU2B, YKT6, YLPM1, YME1L1, YOD1, YTHDC1, YTHDC2, YTHDF2, YTHDF3, YWHAE, YWHAG,
YY1, YY1-DT, YY1AP1, ZBED1, ZBED6, ZBTB11, ZBTB17, ZBTB24, ZBTB35, ZBTB38, ZBTB40, ZBTB48, ZC3H11A, ZC3H13, ZC3H14, ZC3H15, ZC3H18, ZC3H3, ZC3H4, ZC3H6, ZC3H7A, ZC3H7B, ZC3H8, ZC3HAV1, ZCCHC17,
ZCCHC3, ZCCHC4, ZCCHC7, ZCCHC8, ZCCHC9, ZCRB1, ZDHHC5, ZDHHC6, ZEB1, ZEB2, ZFC3H1, ZFP36L1, ZFP62, ZFP91, ZFP91-CNTF, ZFPM1, ZFPM2, ZFR, ZFYVE27, ZFYVE28, ZFYVE9, ZGPAT, ZHX1, ZHX1-C8orf76, ZKSCAN1,
ZKSCAN8, ZMAT2, ZMIZ2, ZMYM2, ZMYND8, ZNF100, ZNF106, ZNF117, ZNF12, ZNF121, ZNF133, ZNF14, ZNF143, ZNF146, ZNF160, ZNF175, ZNF184, ZNF195, ZNF197, ZNF207, ZNF212, ZNF217, ZNF24, ZNF248, ZNF267,
ZNF276, ZNF277, ZNF280A, ZNF280B, ZNF280D, ZNF281, ZNF292, ZNF3, ZNF316, ZNF317, ZNF318, ZNF326, ZNF331, ZNF354B, ZNF37A, ZNF37BP, ZNF385D-AS1, ZNF394, ZNF407, ZNF428, ZNF432, ZNF436-AS1, ZNF440, ZNF441, ZNF445,
ZNF451, ZNF460, ZNF473, ZNF480, ZNF496, ZNF507, ZNF512, ZNF512B, ZNF514, ZNF518A, ZNF526, ZNF529, ZNF558, ZNF562, ZNF577, ZNF587, ZNF595, ZNF598, ZNF609, ZNF616, ZNF622, ZNF638, ZNF639, ZNF644, ZNF649,
ZNF652, ZNF654, ZNF675, ZNF678, ZNF692, ZNF7, ZNF700, ZNF706, ZNF711, ZNF714, ZNF721, ZNF731P, ZNF736, ZNF76, ZNF761, ZNF765, ZNF767P, ZNF775, ZNF780B, ZNF782, ZNF783, ZNF8-ERVK3-1, ZNF800, ZNF808, ZNF83,
ZNF830, ZNF833P, ZNF841, ZNF845, ZNF850, ZNF887P, ZNF92, ZNFX1, ZNHIT6, ZPR1, ZRANB2, ZRANB3, ZRSR2, ZSCAN12, ZSCAN9, ZSWIM8, ZUP1, ZWINT, ZZEF1, ZZZ3
